Phenotype: Supravalvular aortic stenosis
Organism: Homo sapiens
Source: Human Phenotype Ontology gene annotations
A pathological narrowing in the region above the aortic valve associated with restricted left ventricular outflow.
Identifier: HP:0004381
Parent terms: is a Abnormal aortic valve physiology

Genes with this phenotype in their diseases (30):
- ABCG5 (ATP binding cassette subfamily G member 5): Homozygous familial hypercholesterolemia (ORPHA:391665, occasional)
- ABCG8 (ATP binding cassette subfamily G member 8): Homozygous familial hypercholesterolemia (ORPHA:391665, occasional)
- APOB (apolipoprotein B): Homozygous familial hypercholesterolemia (ORPHA:391665, occasional)
- BAZ1B (bromodomain adjacent to zinc finger domain 1B): Williams syndrome (ORPHA:904, frequent)
- BUD23 (BUD23 rRNA methyltransferase and ribosome maturation factor): Williams syndrome (ORPHA:904, frequent)
- CLIP2 (CAP-Gly domain containing linker protein 2): Williams syndrome (ORPHA:904, frequent)
- DNAJC30 (DnaJ heat shock protein family (Hsp40) member C30): Williams syndrome (ORPHA:904, frequent)
- DOCK7 (dedicator of cytokinesis 7): developmental and epileptic encephalopathy, 23 (OMIM:615859, 1/3)
- EFEMP2 (EGF-like fibulin extracellular matrix protein 2): Autosomal recessive cutis laxa type 1 (ORPHA:90349, occasional)
- EIF4H (eukaryotic translation initiation factor 4H): Williams syndrome (ORPHA:904, frequent)
- ELN (elastin): supravalvular aortic stenosis (OMIM:185500); Supravalvular aortic stenosis (ORPHA:3193, very frequent); Williams syndrome (ORPHA:904, frequent); 1 more
- FBLN5 (fibulin 5): Autosomal recessive cutis laxa type 1 (ORPHA:90349, occasional); cutis laxa, autosomal recessive, type 1A (OMIM:219100, 1/6)
- FKBP6 (FKBP prolyl isomerase family member 6 (inactive)): Williams syndrome (ORPHA:904, frequent)
- GTF2I (general transcription factor IIi): Williams syndrome (ORPHA:904, frequent)
- GTF2IRD1 (GTF2I repeat domain containing 1): Williams syndrome (ORPHA:904, frequent)
- GTF2IRD2 (GTF2I repeat domain containing 2): Williams syndrome (ORPHA:904, frequent)
- LDLR (low density lipoprotein receptor): Homozygous familial hypercholesterolemia (ORPHA:391665, occasional)
- LDLRAP1 (low density lipoprotein receptor adaptor protein 1): Homozygous familial hypercholesterolemia (ORPHA:391665, occasional)
- LIMK1 (LIM domain kinase 1): Williams syndrome (ORPHA:904, frequent)
- LTBP1 (latent transforming growth factor beta binding protein 1): Autosomal recessive cutis laxa type 1 (ORPHA:90349, occasional)
- METTL27 (methyltransferase like 27): Williams syndrome (ORPHA:904, frequent)
- MLXIPL (MLX interacting protein like): Williams-Beuren syndrome (OMIM:194050, 75%)
- NCF1 (neutrophil cytosolic factor 1): Williams syndrome (ORPHA:904, frequent)
- PCSK9 (proprotein convertase subtilisin/kexin type 9): Homozygous familial hypercholesterolemia (ORPHA:391665, occasional)
- RFC2 (replication factor C subunit 2): Williams syndrome (ORPHA:904, frequent)
- RRAS2 (RAS related 2): noonan syndrome 12 (OMIM:618624, 1/9)
- STX1A (syntaxin 1A): Williams syndrome (ORPHA:904, frequent)
- TBL2 (transducin beta like 2): Williams syndrome (ORPHA:904, frequent)
- TMEM270 (transmembrane protein 270): Williams syndrome (ORPHA:904, frequent)
- VPS37D (VPS37D subunit of ESCRT-I): Williams syndrome (ORPHA:904, frequent)
